# positive regulation of autophagy

Organism: Candida dubliniensis CD36
Source: Gene Ontology annotations
Aspect: biological process
Evidence codes: IEA electronic annotation

Any process that activates, maintains or increases the rate of autophagy. Autophagy is the process in which cells digest parts of their own cytoplasm.

Genes annotated directly: acts upstream of or within, IEA (4):
- ASC1 (40S ribosomal protein RACK1)
- GCN1 (Gcn1p)
- GCN2 (serine/threonine-protein kinase)
- TSC2 (Tsc2p)

Further genes annotated to more specific terms (2):
- PTC6 (type 2C protein phosphatase)
- IRE1 (bifunctional endoribonuclease/protein kinase)

Identifier: GO:0010508
Parent terms: is a positive regulation of catabolic process; is a regulation of autophagy
Regulates: positively regulates autophagy
Child terms with annotated genes: positive regulation of macroautophagy (2)
